# GOBP_AMINO_ACID_NEUROTRANSMITTER_REUPTAKE

Organism: Mus musculus
Source: MSigDB 2026.2.Mm, GO biological process

amino acid neurotransmitter reuptake

Members (6):
Cln8 Itgb1 Kcnj10 Per2 Slc17a8 Slc6a1

Exact source: GO:0051933
